GO term: peptidyl-tRNA hydrolase activity
Species: Candidozyma auris
Database: Gene Ontology annotations
Description: Catalysis of the reaction: an N-acyl-L-alpha-aminoacyl-tRNA + H2O = an N-acyl-L-amino acid + a tRNA + H+.
Identifier: GO:0004045
Synonyms: aminoacyl-tRNA hydrolase reaction
Parent terms: is a carboxylic ester hydrolase activity; is a catalytic activity, acting on a tRNA
Aspect: molecular function
Evidence codes: IEA electronic annotation

Genes annotated directly: enables, IEA (4):
- B9J08_004859
- CJI97_000377
- CJI97_002384
- CJI97_004593
